Organism: Homo sapiens
Source: Harmonizome dataset Sanger Dependency Map Cancer Cell Line Proteomics
Set type: cell line
Association: gene-cell line associations by differential expression of genes across cell lines
Measurement: protein expression by mass spectrometry

Higher abundance (100):
- SYNCRIP (synaptotagmin binding cytoplasmic RNA interacting protein)
- ERI1 (exoribonuclease 1)
- MINPP1 (multiple inositol-polyphosphate phosphatase 1)
- UROD (uroporphyrinogen decarboxylase)
- CLIC1 (CLIC family member 1)
- FAH (fumarylacetoacetate hydrolase)
- RNASET2 (ribonuclease T2)
- CA1 (carbonic anhydrase 1)
- TPMT (thiopurine S-methyltransferase)
- ECHDC1 (ethylmalonyl-CoA decarboxylase 1)
- MOB2 (MOB kinase activator 2)
- CAPZA1 (capping actin protein of muscle Z-line subunit alpha 1)
- CAT (catalase)
- MAP4K4 (mitogen-activated protein kinase kinase kinase kinase 4)
- EIF4E (eukaryotic translation initiation factor 4E)
- RNH1 (ribonuclease/angiogenin inhibitor 1)
- FKBP5 (FKBP prolyl isomerase 5)
- SIGLEC12 (sialic acid binding Ig like lectin 12)
- UBA2 (ubiquitin like modifier activating enzyme 2)
- ASPSCR1 (ASPSCR1 tether for SLC2A4, UBX domain containing)
- GNS (glucosamine (N-acetyl)-6-sulfatase)
- PALM2AKAP2 (PALM2 and AKAP2 fusion)
- CASP3 (caspase 3)
- PPP2R2A (protein phosphatase 2 regulatory subunit Balpha)
- MPP1 (MAGUK p55 scaffold protein 1)
- CCDC9 (coiled-coil domain containing 9)
- PCYT2 (phosphate cytidylyltransferase 2, ethanolamine)
- LYPLA1 (lysophospholipase 1)
- PNKP (polynucleotide kinase 3'-phosphatase)
- CA2 (carbonic anhydrase 2)
- UCHL5 (ubiquitin C-terminal hydrolase L5)
- EIF1AY (eukaryotic translation initiation factor 1A Y-linked)
- SNX5 (sorting nexin 5)
- IFIT1 (interferon induced protein with tetratricopeptide repeats 1)
- FNTA (farnesyltransferase, CAAX box, subunit alpha)
- VWA5A (von Willebrand factor A domain containing 5A)
- ZFAND1 (zinc finger AN1-type containing 1)
- CCAR2 (cell cycle and apoptosis regulator 2)
- PDCD4 (programmed cell death 4)
- HMBS (hydroxymethylbilane synthase)
- MAX (MYC associated transcriptional regulator X)
- ICAM2 (intercellular adhesion molecule 2)
- BMP2K (BMP2 inducible kinase)
- TFRC (transferrin receptor)
- BACC1 (BPTF associated chromatin complex component 1)
- MAP1S (microtubule associated protein 1S)
- CPQ (carboxypeptidase Q)
- ASAH1 (N-acylsphingosine amidohydrolase 1)
- RAP1A (RAP1A, member of RAS oncogene family)
- PTPN7 (protein tyrosine phosphatase non-receptor type 7)
- ITGA2B (integrin subunit alpha 2b)
- GRAP2 (GRB2 related adaptor protein 2)
- HPGDS (hematopoietic prostaglandin D synthase)
- LAPTM5 (lysosomal protein transmembrane 5)
- ZNF706 (zinc finger protein 706)
- ABCF1 (ATP binding cassette subfamily F member 1)
- BLVRB (biliverdin reductase B)
- CTSG (cathepsin G)
- RELA (RELA proto-oncogene, NF-kB subunit)
- EPS15L1 (epidermal growth factor receptor pathway substrate 15 like 1)
- SH3BGRL3 (SH3 domain binding glutamate rich protein like 3)
- MYLK (myosin light chain kinase)
- SERPINB1 (serpin family B member 1)
- CTNNBL1 (catenin beta like 1)
- CCS (copper chaperone for superoxide dismutase)
- DIAPH1 (diaphanous related formin 1)
- IGFBP2 (insulin like growth factor binding protein 2)
- ADAT2 (adenosine deaminase tRNA specific 2)
- SRP72 (signal recognition particle 72)
- LOC100507393 (putative uncharacterized protein FLJ44672-like)
- SH3GLB1 (SH3 domain containing GRB2 like, endophilin B1)
- PFKM (phosphofructokinase, muscle)
- SKI (SKI proto-oncogene)
- HNRNPD (heterogeneous nuclear ribonucleoprotein D)
- CNRIP1 (cannabinoid receptor interacting protein 1)
- GMPR (guanosine monophosphate reductase)
- LYN (LYN proto-oncogene, Src family tyrosine kinase)
- PDLIM5 (PDZ and LIM domain 5)
- PCMT1 (protein-L-isoaspartate (D-aspartate) O-methyltransferase)
- DDX3Y (DEAD-box helicase 3 Y-linked)
- LOC105369582
- STXBP5 (syntaxin binding protein 5)
- HPGD (15-hydroxyprostaglandin dehydrogenase)
- HBS1L (HBS1 like translational GTPase)
- EPS15 (epidermal growth factor receptor pathway substrate 15)
- GLUL (glutamate-ammonia ligase)
- SAMSN1 (SAM domain, SH3 domain and nuclear localization signals 1)
- DMTN (dematin actin binding protein)
- KRT78 (keratin 78)
- ANK1 (ankyrin 1)
- CAPZB (capping actin protein of muscle Z-line subunit beta)
- ANKRD27 (ankyrin repeat domain 27)
- DPP3 (dipeptidyl peptidase 3)
- REXO2 (RNA exonuclease 2)
- FRG1 (FSHD region gene 1)
- ACSL4 (acyl-CoA synthetase long chain family member 4)
- CDKN2AIP (CDKN2A interacting protein)
- PPP1CA (protein phosphatase 1 catalytic subunit alpha)
- PPP2R1A (protein phosphatase 2 scaffold subunit Aalpha)
- VASP (vasodilator stimulated phosphoprotein)

Lower abundance (95):
ABAT, AGO1, ALDH18A1, ALG2, ANLN, ARG2, ARID2, ATP4A, BAZ1B, CBX2, CCPG1, CEP295NL, CFAP20, CLN6, CMC2, CMYA5, CPD, DCAF11, DDAH1, DHTKD1, DLG1, DPM1, EMILIN1, ERCC6, FAHD2A,
FASTKD4, FN1, GGT7, GPRASP2, HACD3, HARS2, HAUS6, HDAC1, HDAC3, HMOX2, IFT140, IGF2BP3, KIF18B, KRT33B, LIN7C, LRP10, MAGT1, MAPK3, MCFD2, ME1, MED22, MGST1, MMAB, MORF4L2, MTND2P3,
NECAP1, NFIA, NIP7, NUP214, PARN, PDZD11, PEX11B, PLXNB2, PREB, PRPF18, PVR, QSOX2, RASSF2, RBM45, RPS6KA4, RRAS2, RRP36, S100A10, SCAF11, SFT2D3, SH2B2, SHMT2, SLC25A35, SLC27A4, SLFN5,
SNRPB2, SPATA20, SPTAN1, SPTBN1, SUZ12, TECR, TIMELESS, TM7SF3, TM9SF3, TMCO1, TOE1, TRDN, TRIM32, TRIO, TTC22, UTRN, VMA12, VRK2, XTBD1, ZNF148

Gene list: KU812
Link: https://cellmodelpassports.sanger.ac.uk/passports/SIDM00308
